Organism: Homo sapiens
Source: Gene Ontology annotations
Aspect: biological process
Evidence codes: IEA electronic annotation; ISS sequence or structural similarity

Genes annotated directly (3):
- NR5A2 (nuclear receptor subfamily 5 group A member 2): involved in, ISS
- TET1 (tet methylcytosine dioxygenase 1): involved in, ISS
- TFAP2C (transcription factor AP-2 gamma): involved in, IEA

GO term: inner cell mass cell differentiation
The process in which a relatively unspecialized cell acquires specialized features of an inner cell mass cell.
Identifier: GO:0001826
Parent terms: is a cell differentiation; part of blastocyst formation
